Compound: NSC-139257
Species: Homo sapiens
Database: DGIdb

Targets (9):
- ADRB2 (adrenoceptor beta 2): DTC
- ATAD5 (ATPase family AAA domain containing 5): DTC
- CYP1A2 (cytochrome P450 family 1 subfamily A member 2): DTC
- CYP2C19 (cytochrome P450 family 2 subfamily C member 19): DTC
- EHMT2 (euchromatic histone lysine methyltransferase 2): DTC
- NPC1 (NPC intracellular cholesterol transporter 1): DTC
- RGS4 (regulator of G protein signaling 4): DTC
- TARDBP (TAR DNA binding protein): DTC
- THPO (thrombopoietin): DTC
